Organism: Homo sapiens
Source: Enrichr library Rummagene signatures
Set type: gene sets mined from supplementary tables of open-access papers
Resource: https://rummagene.com/

Labelled up (139):
ACAP1, ADGRL4, AJM1, ANAPC16, ANKRD1, AVPR1B, CCDC81, CD40LG, CFAP91, CFH, CHRND, CRB3, DDX43, DMRTA1, DNALI1, DRD4, EPHA5, FAM217A, FAM24A, FAM24B, FAXDC2, FBLL1, FCER1A, FCGR2A, FCGR2B,
FCGR2C, FERD3L, FOXD4, FOXD4L1, FOXD4L3, FOXD4L4, FOXD4L5, FOXD4L6, FOXG1, GATA2, GDF1, GEMIN7, GJA10, GPR149, GPR21, GPR25, GPR52, GPR6, GPR75, GSX1, HSD11B1, HTRA4, IHO1, IRX2, KLHDC8B,
KRTAP10-1, KRTAP10-10, KRTAP10-11, KRTAP10-12, KRTAP10-2, KRTAP10-3, KRTAP10-4, KRTAP10-5, KRTAP10-6, KRTAP10-8, KRTAP10-9, KRTCAP3, LIPF, LRRC18, LRRC42, MARCHF11, MELK, MFSD6L, MRRF, MS4A14, MST1, MST1L, MYCT1, NKAPL, OR11H6,
OR4C12, OR4N5, PCDHA11, PCDHA2, PCDHA3, PCDHA4, PCDHA5, PCDHA6, PCDHA7, PCDHA8, PCDHA9, PCDHB10, PCDHB11, PCDHB12, PCDHB13, PCDHB3, PCDHB6, PCDHB7, PCDHB8, PCDHB9, PCDHGA1, PENK, PFN3, POU4F2, PPIP5K1,
PRLHR, PRR23A, PRR23B, PRR23C, PSMA8, PTCHD3, PTGDR2, PTH, REP15, RIPPLY1, RLN1, RLN2, SERPINB2, SLC18A3, SLC25A2, SPINK1, SRY, SST, SSTR1, ST8SIA3, TAC1, TACR3, TMPRSS12, TSSK6, UCN,
UGT3A1, UGT3A2, UIMC1, URAD, WT1, ZFP37, ZNF107, ZNF112, ZNF208, ZNF575, ZNF729, ZNF880, ZNF91, ZNF99

Gene list: PMC5838208-12539 2018 285 MOESM2 ESM.xlsx-Body regions-At Least Medium Up Methylated Body Regions
Study: PMC5838208
